Transcription factor: Isl1 (ISL1 transcription factor, LIM/homeodomain) (part 3 of 3)
Species: Mus musculus
Database: TFLink, small- and large-scale evidence

Targets, continued:
Pstpip2, Ptbp1, Ptbp2, Ptbp3, Ptcd1, Ptcd2, Ptcd3, Ptch1, Ptch2, Ptchd1, Ptdss2, Pten, Ptger1, Ptges2, Ptges3, Ptges3l, Ptgfrn, Ptgr2, Ptgr3, Ptgs2, Pth1r, Pthlh, Ptk2, Ptk2b, Ptk7,
Ptma, Ptms, Ptov1, Ptp4a1, Ptp4a2, Ptp4a3, Ptpa, Ptpdc1, Ptpn1, Ptpn11, Ptpn12, Ptpn13, Ptpn14, Ptpn18, Ptpn2, Ptpn21, Ptpn22, Ptpn3, Ptpn9, Ptpra, Ptprd, Ptpre, Ptprf, Ptprg, Ptprj,
Ptprm, Ptprn, Ptprr, Ptprt, Ptpru, Ptprz1, Pts, Pttg1ip, Puf60, Pum1, Pum2, Pum3, Pura, Purb, Purg, Pus1, Pus10, Pus3, Pus7, Pusl1, Pvalb, Pvr, Pwp1, Pwp2, Pwwp2a,
Pwwp2b, Pwwp3a, Pwwp3b, Pxk, Pxmp2, Pxmp4, Pxt1, Pxylp1, Pycr2, Pycr3, Pygl, Pygo1, Pym1, Pyroxd1, Pyurf, Qars1, Qpctl, Qrfprl, Qrich1, Qser1, Qsox1, Qsox2, Qtgal, Qtman, Qtrt2,
R3hcc1, R3hcc1l, R3hdm1, R3hdm2, R3hdm4, Rab10, Rab11a, Rab11b, Rab11fip1, Rab11fip2, Rab11fip4, Rab12, Rab13, Rab14, Rab15, Rab18, Rab21, Rab23, Rab26, Rab27a, Rab27b, Rab28, Rab29, Rab2b, Rab30,
Rab31, Rab32, Rab33a, Rab34, Rab35, Rab36, Rab39b, Rab3c, Rab3d, Rab3gap2, Rab3il1, Rab3ip, Rab40b, Rab40c, Rab42, Rab43, Rab4a, Rab4b, Rab5a, Rab5b, Rab5if, Rab6a, Rab6b, Rab7, Rab8b,
Rab9b, Rabep1, Rabep2, Rabgap1l, Rabggtb, Rabl2, Rabl6, Rac1, Rac2, Rac3, Racgap1, Rad17, Rad18, Rad21, Rad23b, Rad50, Rad51ap1, Rad51ap2, Rad51b, Rad51c, Rad52, Rad54b, Rad54l, Rad54l2, Rad9b,
Radil, Raet1e, Raf1, Rai1, Rai14, Rai2, Rala, Ralbp1, Ralgapa2, Ralgds, Ralgps2, Raly, Ramac, Ramacl, Ramp1, Ramp2, Ran, Ranbp1, Ranbp17, Ranbp3, Ranbp6, Ranbp9, Rangrf, Rap1a, Rap1b,
Rap1gap, Rap1gap2, Rap1gds1, Rap2a, Rap2c, Rapgef1, Rapgef2, Rapgef4, Rapgef6, Rapgefl1, Raph1, Rara, Rarb, Rarg, Rars1, Rars2, Rasa1, Rasa2, Rasa4, Rasal1, Rasal2, Rasal3, Rasd2, Rasef, Rasgef1b,
Rasgef1c, Rasgrf1, Rasgrf2, Rasgrp1, Rasgrp2, Rasgrp3, Rasl10b, Rasl11a, Rasl11b, Rasl12, Rasl2-9, Rassf1, Rassf2, Rassf3, Rassf5, Rassf7, Rassf8, Raver1, Raver2, Rb1, Rb1cc1, Rbak, Rbbp4, Rbbp5, Rbbp6,
Rbbp7, Rbbp8, Rbck1, Rbfox2, Rbfox3, Rbks, Rbl1, Rbl2, Rbm12, Rbm12b1, Rbm12b2, Rbm14, Rbm15, Rbm15b, Rbm18, Rbm19, Rbm20, Rbm24, Rbm25, Rbm26, Rbm34, Rbm38, Rbm4, Rbm41, Rbm42,
Rbm43, Rbm44, Rbm45, Rbm47, Rbm4b, Rbm5, Rbm6, Rbm7, Rbms1, Rbms2, Rbmxl1, Rbmxl2, Rbp2, Rbp4, Rbpj, Rbpms, Rbpms2, Rbsn, Rbx1, Rcan1, Rcan2, Rcbtb1, Rcbtb2, Rcc1, Rcc1l,
Rcc2, Rccd1, Rce1, Rchy1, Rcl1, Rcn1, Rcor1, Rcor3, Rcsd1, Rd3, Rdh10, Rdh11, Rdh5, Rdm1, Rdx, Rec8, Reck, Recql, Recql4, Reep2, Reep3, Reep4, Reep5, Reep6, Relb,
Relch, Rell2, Reln, Relt, Repin1, Reps1, Rere, Rerg, Resf1, Resp18, Rest, Retreg2, Retreg3, Retsat, Rev1, Rev3l, Rex1bd, Rexo1, Rexo5, Rfc1, Rfc2, Rfc4, Rfc5, Rfesd, Rffl,
Rfk, Rflna, Rfng, Rft1, Rftn1, Rfwd3, Rfx1, Rfx2, Rfx3, Rfx4, Rfx5, Rfx6, Rfx7, Rfx8, Rfxap, Rgl1, Rgl2, Rgl3, Rgma, Rgmb, Rgp1, Rgs10, Rgs12, Rgs13, Rgs16,
Rgs17, Rgs19, Rgs2, Rgs21, Rgs22, Rgs3, Rgs5, Rgs6, Rgs7, Rgs7bp, Rgs8, Rgs9, Rgs9bp, Rhbdd1, Rhbdd2, Rhbdd3, Rhbdf1, Rhbdl1, Rhbdl2, Rhbdl3, Rhd, Rheb, Rhno1, Rhoa, Rhob,
Rhobtb1, Rhobtb3, Rhoc, Rhod, Rhof, Rhog, Rhoj, Rhoq, Rhot1, Rhou, Rhox12, Rhpn2, Ric1, Ric3, Ric8a, Ric8b, Rictor, Rida, Rif1, Rilpl1, Rimbp2, Rimkla, Rimklb, Rims1, Rims2,
Rims3, Rims4, Rin1, Rin3, Riok2, Riok3, Riox1, Riox2, Ripk1, Ripk2, Ripk4, Ripor1, Ripor2, Ripply2, Ripply3, Rit1, Rit2, Rita1, Rlf, Rlim, Rln1, Rln3, Rmdn1, Rmdn2, Rmdn3,
Rmi1, Rmi2, Rmnd1, Rmnd5a, Rmnd5b, Rmp64, Rnase4, Rnase9, Rnaseh1, Rnaseh2a, Rnaseh2b, Rnaseh2c, Rnasek, Rnd2, Rnd3, Rnf10, Rnf103, Rnf11, Rnf111, Rnf113a2, Rnf115, Rnf121, Rnf123, Rnf125, Rnf126,
Rnf128, Rnf13, Rnf130, Rnf135, Rnf139, Rnf14, Rnf141, Rnf144a, Rnf144b, Rnf145, Rnf146, Rnf149, Rnf157, Rnf166, Rnf167, Rnf168, Rnf17, Rnf170, Rnf181, Rnf182, Rnf187, Rnf19a, Rnf19b, Rnf2, Rnf20,
Rnf212, Rnf214, Rnf215, Rnf216, Rnf217, Rnf220, Rnf222, Rnf227, Rnf24, Rnf25, Rnf26, Rnf26rt, Rnf31, Rnf32, Rnf34, Rnf38, Rnf39, Rnf41, Rnf43, Rnf44, Rnf5, Rnf6, Rnf7, Rnf8, Rnft1,
Rnft2, Rngtt, Rnls, Rnmt, Rnpc3, Rnpepl1, Robo1, Robo3, Rock1, Rock2, Rogdi, Rom1, Romo1, Ror2, Rora, Rorb, Rorc, Rp9, Rpa1, Rpa3, Rpap1, Rpap2, Rpap3, Rpf1, Rpf2,
Rpgrip1l, Rph3al, Rpia, Rpl10a, Rpl11, Rpl13, Rpl13a, Rpl14, Rpl15, Rpl18, Rpl18a, Rpl19, Rpl21, Rpl22, Rpl22l1, Rpl23, Rpl23a, Rpl26, Rpl27, Rpl27a, Rpl3, Rpl30, Rpl31, Rpl32, Rpl34,
Rpl35, Rpl35a, Rpl36, Rpl36a, Rpl37, Rpl38, Rpl39, Rpl39l, Rpl4, Rpl41, Rpl5, Rpl6, Rpl7, Rpl7a, Rpl7l1, Rpl8, Rpl9, Rplp0, Rplp1, Rplp2, Rpn1, Rpn2, Rpp25l, Rpp38, Rprd1a,
Rprd1b, Rprd2, Rps10, Rps11, Rps12, Rps13, Rps14, Rps15, Rps15a, Rps16, Rps17, Rps18, Rps19, Rps19bp1, Rps24, Rps26, Rps27a, Rps27l, Rps29, Rps3, Rps5, Rps6ka1, Rps6ka2, Rps6ka3, Rps6ka4,
Rps6ka6, Rps6kb1, Rps6kc1, Rps7, Rps8, Rps9, Rpsa, Rptn, Rptor, Rpusd1, Rpusd4, Rrad, Rraga, Rragc, Rragd, Rras, Rreb1, Rrh, Rrm1, Rrm2, Rrm2b, Rrn3, Rrp1, Rrp12, Rrp1b,
Rrp8, Rs1, Rsad1, Rsbn1, Rsbn1l, Rsl1, Rsl24d1, Rslcan18, Rsph3a, Rsph3b, Rsph4a, Rspo1, Rspo2, Rspo3, Rspo4, Rsrc1, Rsrc2, Rsrp1, Rsu1, Rtbdn, Rtca, Rtcb, Rtf1, Rtkn, Rtkn2,
Rtl4, Rtl6, Rtn1, Rtn2, Rtn3, Rtn4, Rtn4r, Rtraf, Rttn, Rubcn, Rufy1, Rufy2, Rufy3, Rundc1, Rundc3a, Rundc3b, Runx1t1, Runx2, Runx3, Rusc1, Rusc2, Rusf1, Ruvbl1, Ruvbl2, Rwdd1,
Rwdd2a, Rwdd2b, Rwdd3, Rwdd4a, Rxfp1, Rxfp3, Rxra, Rxrb, Rxrg, Rxylt1, Rybp, Ryk, Ryr2, S100a10, S100a16, S100a4, S100g, S100pbp, S1pr1, S1pr3, S1pr5, Saal1, Sack1b, Sack1d, Sack1f,
Sack1h, Sacm1l, Sacs, Sae1, Safb, Safb2, Sag, Sall2, Sall3, Sall4, Samd1, Samd10, Samd11, Samd13, Samd4, Samd5, Samd8, Samd9l, Samhd1, Samsn1, Samtor, Sap30, Sap30l, Sapcd1, Sapcd2,
Sar1b, Saraf, Sarm1, Sarnp, Sars2, Sart1, Sart3, Sash1, Sass6, Satb1, Satb2, Sav1, Saxo1, Saxo2, Saxo6, Sbds, Sbf1, Sbk1, Sc5d, Scaf1, Scaf11, Scaf8, Scamp1, Scamp4, Scap,
Scarb1, Scarb2, Scarf2, Scd1, Scd4, Scfd1, Scg2, Scg3, Scgn, Schip1, Scin, Sclt1, Scly, Scmh1, Scml4, Scn10a, Scn1a, Scn1b, Scn2a, Scn2b, Scn3a, Scn3b, Scn5a, Scn8a, Scnn1b,
Scnn1g, Sco1, Scp2, Scrib, Scrn2, Scrn3, Scrt1, Scrt2, Sctr, Scube1, Scube2, Scube3, Scyl1, Sdad1, Sdc1, Sdc3, Sdc4, Sdcbp, Sdccag8, Sde2, Sdf2l1, Sdf4, Sdha, Sdhaf2, Sdhaf3,
Sdhaf4, Sdhb, Sdk1, Sdk2, Sds, Sec13, Sec14l1, Sec14l2, Sec16a, Sec22a, Sec22b, Sec22c, Sec23ip, Sec24a, Sec24c, Sec24d, Sec31a, Sec61a2, Sec61b, Sec62, Sec63, Secisbp2, Secisbp2l, Seh1l, Sel1l,
Sel1l3, Selenof, Selenoh, Selenoi, Selenon, Selenop, Selenos, Selenot, Selenow, Selp, Selplg, Sema3a, Sema3c, Sema3d, Sema3e, Sema3g, Sema4b, Sema4c, Sema4d, Sema4g, Sema5b, Sema6a, Sema6b, Sema6d, Sema7a,
Senp1, Senp2, Senp3, Senp6, Senp8, Sephs1, Sephs2, Sepsecs, Septin11, Septin2, Septin3, Septin4, Septin5, Septin7, Septin8, Septin9, Serac1, Serbp1, Serf1, Serhl, Serinc1, Serinc2, Serinc3, Serinc4, Serinc5,
Serp2, Serpina3i, Serpinb1a, Serpinb9, Serpine1, Serpine2, Serpine3, Serping1, Serpinh1, Serpini1, Sertad1, Sertad2, Sertad3, Sertad4, Sertm1, Sesn1, Sesn3, Sestd1, Set, Setbp1, Setd1a, Setd1b, Setd2, Setd3, Setd5,
Setd6, Setdb2, Setx, Sez6, Sez6l, Sez6l2, Sf1, Sf3a2, Sf3b3, Sfi1, Sfmbt1, Sfmbt2, Sfpq, Sfr1, Sfrp2, Sfswap, Sft2d1, Sftpd, Sfxn1, Sfxn2, Sfxn5, Sgcb, Sgcd, Sgce, Sgcg,
Sgcz, Sgf29, Sgk1, Sgk3, Sgms1, Sgms2, Sgo1, Sgo2b, Sgpl1, Sgpp1, Sgpp2, Sgsm1, Sgsm3, Sgta, Sh2b1, Sh2b2, Sh2b3, Sh2d1b1, Sh2d3c, Sh2d4a, Sh2d5, Sh3bgr, Sh3bgrl, Sh3bgrl2, Sh3bp1,
Sh3bp2, Sh3bp5, Sh3bp5l, Sh3d19, Sh3gl1, Sh3gl2, Sh3gl3, Sh3glb1, Sh3glb2, Sh3kbp1, Sh3pxd2a, Sh3pxd2b, Sh3rf1, Sh3rf3, Shank1, Shank2, Shank3, Sharpin, Shb, Shc1, Shc2, Shc3, Shc4, Shcbp1, Shcbp1l,
Shd, She, Shf, Shfl, Shisa4, Shisa5, Shisa6, Shisa7, Shisa9, Shisal1, Shisal2a, Shkbp1, Shld2, Shmt1, Shoc2, Shox2, Shprh, Shq1, Shroom1, Shroom2, Shroom3, Siae, Siah1a, Siah3, Sidt1,
Sidt2, Siglecl2, Sigmar1, Sik1, Sik2, Sik3, Sike1, Sin3a, Sin3b, Sinhcaf, Sipa1, Sipa1l1, Sipa1l3, Sir2l1, Siral2, Sirpa, Sirt1, Sirt2, Sirt3, Siva1, Six1, Six2, Six3, Six4, Six6,
Ska1, Ska3, Skap1, Skap2, Ski, Skic2, Skic3, Skida1, Skil, Skor1, Skor2, Skp1, Skp2, Slain1, Slain2, Slbp, Slc10a4, Slc10a4-ps, Slc10a6, Slc10a7, Slc11a1, Slc11a2, Slc12a2, Slc12a5, Slc12a6,
Slc12a7, Slc12a8, Slc12a9, Slc13a3, Slc13a4, Slc15a2, Slc15a4, Slc16a1, Slc16a11, Slc16a13, Slc16a3, Slc16a4, Slc16a6, Slc16a9, Slc17a4, Slc17a7, Slc18a1, Slc18a3, Slc18b1, Slc19a1, Slc19a2, Slc19a3, Slc1a1, Slc1a2, Slc1a3,
Slc1a6, Slc20a1, Slc20a2, Slc22a15, Slc22a16, Slc22a17, Slc22a21, Slc22a23, Slc22a4, Slc22a5, Slc22a8, Slc23a4, Slc24a2, Slc24a3, Slc24a4, Slc24a5, Slc25a1, Slc25a10, Slc25a11, Slc25a12, Slc25a13, Slc25a14, Slc25a15, Slc25a16, Slc25a19,
Slc25a2, Slc25a20, Slc25a22, Slc25a23, Slc25a25, Slc25a26, Slc25a27, Slc25a28, Slc25a29, Slc25a3, Slc25a30, Slc25a31, Slc25a32, Slc25a36, Slc25a39, Slc25a4, Slc25a40, Slc25a42, Slc25a43, Slc25a5, Slc25a51, Slc25a54, Slc26a2, Slc26a5, Slc26a6,
Slc26a7, Slc27a1, Slc27a2, Slc27a3, Slc27a6, Slc29a1, Slc2a1, Slc2a3, Slc2a6, Slc2a8, Slc2a9, Slc30a1, Slc30a10, Slc30a2, Slc30a4, Slc30a7, Slc30a9, Slc31a1, Slc31a2, Slc33a1, Slc33a2, Slc35a1, Slc35a3, Slc35a4, Slc35a5,
Slc35b1, Slc35b3, Slc35b4, Slc35c1, Slc35d1, Slc35d2, Slc35e1, Slc35e2, Slc35e3, Slc35f1, Slc35f2, Slc35f3, Slc35f4, Slc35f5, Slc35g1, Slc35g2, Slc36a1, Slc37a2, Slc37a3, Slc37a4, Slc38a1, Slc38a10, Slc38a12, Slc38a2, Slc38a3,
Slc38a4, Slc38a6, Slc38a7, Slc39a1, Slc39a10, Slc39a11, Slc39a12, Slc39a13, Slc39a14, Slc39a3, Slc39a6, Slc39a7, Slc39a8, Slc39a9, Slc40a1, Slc41a2, Slc43a1, Slc43a2, Slc43a3, Slc44a1, Slc44a2, Slc44a3, Slc44a5, Slc45a1, Slc45a4,
Slc46a3, Slc47a1, Slc47a2, Slc48a1, Slc49a4, Slc4a1, Slc4a1ap, Slc4a2, Slc4a3, Slc4a4, Slc4a5, Slc4a7, Slc4a8, Slc50a1, Slc52a2, Slc5a5, Slc5a6, Slc60a1, Slc60a2c, Slc61a1, Slc66a2, Slc66a3, Slc67a2, Slc68a1, Slc68a2,
Slc6a11, Slc6a12, Slc6a16, Slc6a17, Slc6a2, Slc6a20a, Slc6a21, Slc6a4, Slc6a5, Slc6a7, Slc6a8, Slc6a9, Slc71a2, Slc72a1, Slc75a1, Slc7a1, Slc7a10, Slc7a11, Slc7a14, Slc7a2, Slc7a5, Slc7a6, Slc7a6os, Slc7a7, Slc7a8,
Slc8a2, Slc8a3, Slc8b1, Slc9a1, Slc9a2, Slc9a4, Slc9a6, Slc9a8, Slco1a4, Slco1a5, Slco3a1, Slco4a1, Slco5a1, Slf1, Slf2, Slfnl1, Slit1, Slit2, Slit3, Slitrk3, Slitrk6, Slk, Slmap, Sltm, Slurp1,
Slx4, Slx4ip, Smad1, Smad2, Smad3, Smad5, Smad6, Smad7, Smad9, Smagp, Smap1, Smap2, Smarca4, Smarca5, Smarcad1, Smarcal1, Smarcb1, Smarcc1, Smarcc2, Smarcd1, Smarcd2, Smarcd3, Smarce1, Smc2, Smc3,
Smc4, Smc5, Smc6, Smchd1, Smcr8, Smdt1, Smg1, Smg5, Smg6, Smg7, Smg8, Smim1, Smim10l1, Smim12, Smim13, Smim14, Smim17, Smim19, Smim20, Smim29, Smim33, Smim7, Smim8, Smn1, Smndc1,
Smo, Smoc2, Smox, Smpd2, Smpd3, Smpd4, Smpd5, Sms, Smtn, Smtnl1, Smu1, Smurf1, Smurf2, Smyd1, Smyd2, Smyd3, Smyd4, Snai1, Snai3, Snap23, Snap25, Snap29, Snap91, Snapc1, Snapc2,
Snapc3, Snapc5, Snapin, Sncaip, Sncb, Sncg, Snd1, Sned1, Snf8, Snorc, Snph, Snrk, Snrnp25, Snrnp35, Snrnp48, Snrnp70, Snrpa, Snrpa1, Snrpb, Snrpb2, Snrpc, Snrpd1, Snrpd2, Snrpd3, Snrpe,
Snrpg, Sntb2, Sntg1, Sntg2, Snu13, Snx1, Snx10, Snx11, Snx12, Snx13, Snx14, Snx15, Snx16, Snx17, Snx18, Snx19, Snx2, Snx21, Snx22, Snx24, Snx29, Snx3, Snx30, Snx31, Snx4,
Snx5, Snx6, Snx7, Snx8, Snx9, Sobp, Socs2, Socs4, Socs5, Socs6, Socs7, Sod2, Son, Sorbs2, Sorbs3, Sorcs1, Sorcs2, Sorcs3, Sord, Sorl1, Sort1, Sos1, Sos2, Sowahb, Sox11,
Sox12, Sox13, Sox14, Sox4, Sox5, Sox6, Sox7, Sox8, Sp1, Sp3, Sp4, Sp5, Sp9, Spa17, Spaca1, Spaca9, Spag16, Spag4, Spag5, Spag6, Spag7, Spag8, Spag9, Spart, Spast,
Spata1, Spata13, Spata17, Spata18, Spata2, Spata20, Spata22, Spata3, Spata31e2, Spata32, Spata33, Spata4, Spata45, Spata6, Spata6l, Spata7, Spats2, Spc24, Spc25, Spcs3, Spdl1, Spdya, Spdye4b, Specc1, Specc1l,
Spef1, Speg, Spesp1, Spg11, Spg21, Spg7, Sphk1, Sphk2, Spice1, Spidr, Spin1, Spindoc, Spink10, Spink8, Spint1, Spint2, Spmap2l, Spmip7, Spns1, Spns2, Spo11, Spock1, Spock3, Spop, Spp1,
Spp2, Sppl3, Spred1, Spred2, Spred3, Spring1, Sprn, Sprtn, Spry1, Spry2, Spry4, Spryd3, Spsb2, Spsb3, Sptan1, Sptb, Sptbn1, Sptbn4, Sptlc1, Sptlc2, Sptssa, Spty2d1, Sqle, Sqor, Sra1,
Srbd1, Src, Srcap, Srcin1, Srd5a1, Srd5a3, Srebf1, Srebf2, Srek1ip1, Srf, Srgap2, Srgap3, Sri, Srl, Srm, Srp14, Srp19, Srpk1, Srpk2, Srpra, Srprb, Srr, Srrd, Srrm1, Srrm2,
Srrm3, Srrm4, Srrt, Srsf1, Srsf11, Srsf12, Srsf2, Srsf3, Srsf5, Srsf6, Srsf9, Ss18, Ss18l1, Ss18l2, Ssb, Ssbp1, Ssbp2, Ssbp3, Ssbp4, Ssc4d, Ssh1, Ssh2, Ssmem1, Ssna1, Sspn,
Sspo, Ssr2, Ssr3, Ssr4, Ssrp1, Sstr2, Sstr4, Sstr5, Ssu72, Ssx2ip, St13, St14, St18, St3gal2, St3gal3, St3gal5, St3gal6, St6gal1, St6gal2, St6galnac2, St6galnac4, St6galnac5, St6galnac6, St7, St7l,
St8sia3, St8sia5, Stab2, Stac, Stac2, Stag1, Stag2, Stag3, Stam, Stam2, Stambpl1, Stap1, Stard10, Stard3, Stard3nl, Stard5, Stard6, Stard7, Stard8, Stard9, Stat3, Stat5a, Stat5b, Stau1, Stau2,
Stbd1, Stc1, Stc2, Steap1, Steap2, Steap3, Stil, Stim2, Stip1, Stk10, Stk11, Stk11ip, Stk16, Stk24, Stk25, Stk26, Stk3, Stk31, Stk32a, Stk32c, Stk33, Stk35, Stk36, Stk38, Stk38l,
Stk39, Stk40, Stkld1, Stmn1, Stmn2, Stn1, Stoml1, Stoml2, Ston1, Ston2, Stox1, Stox2, Stpg1, Stpg4, Stra6, Strada, Stradb, Strbp, Strip1, Strip2, Strn, Strn4, Stt3b, Stum, Stx11,
Stx12, Stx16, Stx17, Stx18, Stx1a, Stx1b, Stx2, Stx3, Stx4a, Stx8, Stxbp1, Stxbp2, Stxbp3, Stxbp4, Stxbp5, Stxbp5l, Stxbp6, Styk1, Styx, Styxl1, Sucla2, Suclg1, Suclg2, Suco, Suds3,
Sufu, Sugct, Sugp1, Sugp2, Sugt1, Sulf1, Sulf2, Sult2b1, Sult4a1, Sumo2, Sumo3, Sun1, Suox, Supt16, Supt20, Supt3, Supt4a, Supt5, Supt6, Supt7l, Supv3l1, Surf4, Surf6, Susd3, Susd4,
Susd6, Suv39h1, Suz12, Sv2a, Svbp, Svil, Svip, Svop, Svopl, Swi5, Swsap1, Syap1, Syce1, Sycp2l, Syde1, Sympk, Syn1, Syn2, Syn3, Sync, Syncrip, Syndig1l, Syne2, Syne4, Syngap1,
Syngr1, Syngr2, Syngr3, Syngr4, Synj2, Synm, Synpo, Synrg, Syp, Sypl1, Sypl2, Sys1, Syt10, Syt12, Syt14, Syt15, Syt16, Syt17, Syt3, Syt4, Syt5, Syt6, Syt7, Syt8, Syt9,
Szrd1, Szt2, Taar8a, Tab1, Tab2, Tac1, Tacc1, Taco1, Tada1, Tada2a, Tada2b, Tada3, Taf10, Taf11, Taf12, Taf15, Taf1a, Taf3, Taf4, Taf4b, Taf5, Taf5l, Taf6l, Taf9, Taf9b,
Tafa1, Tafa4, Tafa5, Tagln, Tagln2, Tagln3, Tal1, Tal2, Tamm41, Tanc1, Tanc2, Tango2, Tango6, Tank, Taok2, Taok3, Tap1, Tapbp, Tapt1, Tarbp2, Tardbp, Tars1, Tas1r1, Tasl2, Tasor,
Tatdn1, Tatdn2, Tatdn3, Tax1bp1, Tax1bp3, Tbc1d1, Tbc1d10a, Tbc1d10b, Tbc1d12, Tbc1d14, Tbc1d16, Tbc1d17, Tbc1d19, Tbc1d2, Tbc1d20, Tbc1d22a, Tbc1d22b, Tbc1d23, Tbc1d24, Tbc1d2b, Tbc1d31, Tbc1d4, Tbc1d5, Tbc1d9, Tbc1d9b,
Tbca, Tbcc, Tbccd1, Tbcd, Tbce, Tbcel, Tbck, Tbk1, Tbkbp1, Tbl1xr1, Tbl2, Tbpl1, Tbr1, Tbrg4, Tbx15, Tbx18, Tbx19, Tbx20, Tbx3, Tbx4, Tbx5, Tbx6, Tc2n, Tcaf2, Tcam1,
Tcea1, Tceal8, Tceanc2, Tcerg1, Tcerg1l, Tcf12, Tcf19, Tcf24, Tcf25, Tcf3, Tcf4, Tcf7, Tcf7l2, Tcfl5, Tchp, Tcim, Tcirg1, Tcl1, Tcn2, Tcp1, Tcp11, Tcp11l1, Tcp11l2, Tcta, Tcte2,
Tctn1, Tctn3, Tdg, Tdp1, Tdp2, Tdpoz2, Tdrd1, Tdrd12, Tdrd3, Tdrd5, Tdrd7, Tdrd9, Tdrkh, Tdrp, Tead2, Tecpr1, Tecpr2, Tecr, Tedc1, Tedc2, Tef, Tefm, Tek, Tenm2, Tenm3,
Tenm4, Tent2, Tent4a, Tent4b, Tent5a, Tent5c, Tepsin, Terb1, Terf2, Tert, Tes, Tesc, Tesk1, Tesk2, Tesmin, Tet1, Tet2, Tet3, Tex10, Tex14, Tex15, Tex19.2, Tex2, Tex21, Tex26,
Tex261, Tex30, Tex9, Tfam, Tfap2b, Tfap2c, Tfap4, Tfdp1, Tfdp2, Tfeb, Tfip11, Tfpi, Tfrc, Tgds, Tgfa, Tgfb1, Tgfb2, Tgfb3, Tgfbi, Tgfbr1, Tgfbr3, Tgfbr3l, Tgfbrap1, Tgif1, Tgif2,
Tgm2, Tgtp1, Tgtp2, Th, Thada, Thap1, Thap2, Thap4, Thap7, Thbs1, Thbs4, Them4, Them6, Them7, Thg1l, Thnsl1, Thoc1, Thoc2, Thoc3, Thoc6, Thoc7, Thop1, Thra, Thrap3, Thrb,
Thsd1, Thsd4, Thsd7a, Thsd7b, Thtpa, Thumpd1, Thumpd2, Thy1, Tia1, Tial1, Tiam1, Ticam1, Ticam2, Ticrr, Tigar, Tigd3, Tigd5, Timcc, Timeless, Timm10, Timm17a, Timm17b, Timm21, Timm22, Timm23,
Timm50, Timm8a1, Timm8a2, Timm9, Timmdc1, Timp4, Tinf2, Tiparp, Tipin, Tiprl, Tirap, Tjp1, Tjp2, Tk1, Tk2, Tkt, Tktl2, Tlcd1, Tlcd2, Tlcd3a, Tlcd4, Tle1, Tle2, Tle3, Tle4,
Tle6, Tle7, Tlk1, Tlk2, Tll1, Tln1, Tln2, Tlnrd1, Tlr1, Tlr3, Tlx3, Tm2d1, Tm2d2, Tm2d3, Tm4sf4, Tm4sf5, Tm7sf3, Tm9sf1, Tm9sf3, Tm9sf4, Tma7, Tmbim1, Tmbim4, Tmc7, Tmcc1,
Tmcc2, Tmcc3, Tmco1, Tmco6, Tmed10, Tmed2, Tmed5, Tmed6, Tmed7, Tmed9, Tmeff1, Tmem106b, Tmem106c, Tmem107, Tmem108, Tmem109, Tmem11, Tmem116, Tmem117, Tmem119, Tmem120a, Tmem120b, Tmem121, Tmem121b, Tmem123,
Tmem126a, Tmem126b, Tmem127, Tmem131, Tmem131l, Tmem132a, Tmem132b, Tmem132c, Tmem132e, Tmem135, Tmem143, Tmem144, Tmem147, Tmem14c, Tmem150c, Tmem156, Tmem158, Tmem160, Tmem161a, Tmem161b, Tmem163, Tmem164, Tmem165, Tmem167, Tmem167b,
Tmem168, Tmem169, Tmem170, Tmem170b, Tmem171, Tmem175, Tmem176a, Tmem176b, Tmem178b, Tmem179, Tmem179b, Tmem18, Tmem183a, Tmem184b, Tmem184c, Tmem19, Tmem192, Tmem198, Tmem198b, Tmem200b, Tmem200c, Tmem201, Tmem208, Tmem209, Tmem214,
Tmem215, Tmem216, Tmem217, Tmem218, Tmem219, Tmem220, Tmem222, Tmem223, Tmem229a, Tmem229b, Tmem230, Tmem231, Tmem235, Tmem237, Tmem242, Tmem243, Tmem245, Tmem247, Tmem248, Tmem25, Tmem256, Tmem259, Tmem260, Tmem263, Tmem266,
Tmem267, Tmem268, Tmem271rt, Tmem275, Tmem278, Tmem33, Tmem35a, Tmem38a, Tmem38b, Tmem39a, Tmem39b, Tmem41b, Tmem42, Tmem43, Tmem44, Tmem45a, Tmem50a, Tmem50b, Tmem51, Tmem53, Tmem54, Tmem59, Tmem59l, Tmem60, Tmem62,
Tmem64, Tmem65, Tmem67, Tmem74b, Tmem79, Tmem80, Tmem87b, Tmem8b, Tmem9, Tmem91, Tmem94, Tmem9b, Tmf1, Tmie, Tmigd3, Tmod1, Tmpo, Tmprss11a, Tmprss12, Tmprss5, Tmsb10, Tmsb4x, Tmt1a, Tmtc1, Tmtc2,
Tmtc3, Tmtc4, Tmub2, Tmx1, Tmx2, Tmx3, Tmx4, Tnfaip1, Tnfaip2, Tnfaip3, Tnfaip8, Tnfaip8l1, Tnfaip8l2, Tnfrsf11a, Tnfrsf12a, Tnfrsf1a, Tnfrsf1b, Tnfrsf22, Tnfrsf9, Tnfsf11, Tnfsf12, Tnfsf9, Tnfsfm13, Tnik, Tnip1,
Tnk2, Tnks2, Tnnc2, Tnni1, Tnnt1, Tnpo1, Tnpo2, Tnr, Tnrc18, Tnrc6a, Tnrc6c, Tns1, Tns3, Tns4, Tob1, Tob2, Tollip, Tom1, Tom1l1, Tom1l2, Tomm20, Tomm20l, Tomm22, Tomm34, Tomm40,
Tomm40l, Tomm5, Tomm6, Tomm70a, Top2a, Top2b, Top3a, Top3b, Top6bl, Topaz1, Topbp1, Topors, Tor1a, Tor1aip1, Tor1aip2, Tor1b, Tor2a, Tor3a, Tox, Tox2, Tox3, Tox4, Tp63, Tpbg, Tpcn1,
Tpcn2, Tpd52, Tpd52l1, Tpgs2, Tph1, Tph2, Tpi1, Tpk1, Tpm1, Tpm2, Tpm3, Tpm4, Tpmt, Tpp1, Tpp2, Tppp, Tppp3, Tpr, Tpra1, Tprg1l, Tprkb, Tprn, Tpst2, Tpt1, Tra2a,
Tra2b, Trabd, Trabd2b, Tradd, Traf1, Traf2, Traf3, Traf4, Traf6, Traf7, Trafd1, Traip, Traj31, Trak2, Tram1, Tram2, Trank1, Trap1, Trappc13, Trappc14, Trappc2, Trappc2b, Trappc2l, Trappc3, Trappc6a,
Trappc8, Trappc9, Trav10n, Trav14-2, Trav19, Trav5-1, Trav7-6, Trbv12-2, Trbv2, Trdmt1, Trdn, Trdv1, Treml2, Treml4, Trex1, Trex2, Trf, Trh, Trhr, Triap1, Trib1, Trib2, Trib3, Tril, Trim11,
Trim13, Trim14, Trim17, Trim2, Trim23, Trim24, Trim26, Trim27, Trim28, Trim3, Trim32, Trim36, Trim37, Trim39, Trim41, Trim44, Trim45, Trim47, Trim59, Trim6, Trim62, Trim65, Trim68, Trim71, Trim8,
Trim9, Trio, Triobp, Trip10, Trip11, Trip12, Trip13, Trip4, Triqk, Trir, Trmo, Trmt1, Trmt10a, Trmt10c, Trmt11, Trmt112, Trmt13, Trmt1l, Trmt2a, Trmt44, Trmt5, Trmt6, Trmt9b, Trnau1ap, Trnp1,
Tro, Trp53, Trp53bp1, Trp53bp2, Trp53i11, Trp53i13, Trp53inp1, Trp53rka, Trp53rkb, Trp73, Trpc1, Trpc4, Trpc4ap, Trpc5, Trpm1, Trpm2, Trpm3, Trpm4, Trpm5, Trpm7, Trpm8, Trps1, Trpt1, Trpv2, Trrap,
Trub2, Tsacc, Tsc2, Tsc22d1, Tsc22d2, Tsc22d4, Tsen15, Tsen2, Tsen34, Tsen54, Tsfm, Tsg101, Tsga10, Tshz1, Tshz2, Tshz3, Tsku, Tsn, Tsnaxip1, Tspan12, Tspan13, Tspan14, Tspan15, Tspan2, Tspan3,
Tspan31, Tspan33, Tspan4, Tspan5, Tspan7, Tspan9, Tspoap1, Tspyl2, Tspyl4, Tspyl5, Tsr2, Tsr3, Tssc4, Tssk2, Tssk3, Tssk6, Tst, Tstd1, Tstd3, Ttbk1, Ttbk2, Ttc1, Ttc13, Ttc14, Ttc16,
Ttc17, Ttc19, Ttc21b, Ttc23, Ttc28, Ttc29, Ttc3, Ttc32, Ttc33, Ttc34, Ttc38, Ttc39a, Ttc39b, Ttc39d, Ttc4, Ttc41, Ttc7, Ttc7b, Ttc9, Ttc9c, Tti1, Ttk, Ttl, Ttll1, Ttll11,
Ttll12, Ttll13, Ttll4, Ttll5, Ttll7, Ttll8, Ttll9, Ttn, Ttpa, Ttpal, Ttyh1, Ttyh2, Ttyh3, Tub, Tuba1a, Tuba1b, Tuba3a, Tuba4a, Tuba8, Tubb2a, Tubb2b, Tubb4b, Tubb5, Tubb6, Tubd1,
Tubg1, Tubgcp2, Tubgcp3, Tubgcp4, Tubgcp5, Tubgcp6, Tulp3, Tulp4, Tunar, Tusc1, Tusc2, Tusc3, Tut1, Tut4, Tut7, Tvp23b, Twf1, Twf2, Twist1, Twsg1, Txlna, Txn1, Txn2, Txndc11, Txndc12,
Txndc16, Txndc17, Txndc2, Txndc5, Txndc9, Txnip, Txnl1, Txnl4b, Txnrd1, Txnrd2, Tymp, Tyro3, Tyw1, Tyw2, Tyw3, Tyw5, Tzmp1, U2af1, U2af2, U2surp, Uaca, Uap1l1, Uba1, Uba2, Uba3,
Uba52, Uba6, Uba7, Ubac1, Ubac2, Ubald1, Ubald2, Ubap1, Ubap1l, Ubap2l, Ubash3a, Ubash3b, Ubb, Ubc, Ube2a, Ube2b, Ube2d1, Ube2d2a, Ube2d3, Ube2e1, Ube2e2, Ube2e3, Ube2f, Ube2g1, Ube2g2,
Ube2h, Ube2i, Ube2j1, Ube2j2, Ube2k, Ube2m, Ube2n, Ube2o, Ube2q1, Ube2q2, Ube2q2l, Ube2ql1, Ube2r2, Ube2s, Ube2t, Ube2u, Ube2w, Ube3a, Ube3b, Ube3c, Ube3d, Ube4a, Ube4b, Ubfd1, Ubiad1,
Ubl3, Ubl4a, Ublcp1, Ubn2, Ubox5, Ubp1, Ubqln1, Ubqln2, Ubqln4, Ubr1, Ubr2, Ubr4, Ubr5, Ubr7, Ubtd1, Ubtd2, Ubxn1, Ubxn10, Ubxn11, Ubxn2a, Ubxn2b, Ubxn4, Ubxn6, Ubxn7, Ubxn8,
Uchl1, Uchl3, Uck1, Uck2, Uckl1, Uevld, Ufc1, Ufd1, Ufl1, Ufm1, Ufsp2, Ugcg, Ugdh, Uggt1, Uggt2, Ugp2, Ugt8a, Uhmk1, Uhrf1, Uhrf2, Uimc1, Ulk1, Ulk2, Ulk4, Umad1,
Umps, Unc119, Unc119b, Unc13b, Unc45b, Unc50, Unc5a, Unc5b, Unc5c, Unc5d, Unc79, Unc80, Uncx, Ung, Unkl, Upb1, Upf1, Upf2, Upp1, Upp2, Uqcc2, Uqcc4, Uqcc6, Uqcr10, Uqcrb,
Uqcrfs1, Uqcrh, Uqcrq, Urb1, Urb2, Urgcp, Uri1, Urm1, Urod, Uros, Usb1, Usf2, Usf3, Ush1c, Ush2a, Uso1, Usp1, Usp10, Usp12, Usp14, Usp15, Usp16, Usp18, Usp19, Usp2,
Usp25, Usp27x, Usp28, Usp29, Usp3, Usp30, Usp31, Usp32, Usp33, Usp34, Usp35, Usp36, Usp37, Usp38, Usp39, Usp4, Usp40, Usp42, Usp43, Usp44, Usp46, Usp47, Usp48, Usp49, Usp5,
Usp53, Usp6nl, Usp8, Usp9x, Uspl1, Ust, Utp15, Utp18, Utp20, Utp23, Utp3, Utp4, Utp6, Uts2b, Uvrag, Uvssa, Uxs1, Vac14, Vamp1, Vamp2, Vamp4, Vamp5, Vangl1, Vangl2, Vapb,
Vars1, Vars2, Vash2, Vasn, Vasp, Vat1l, Vav1, Vav3, Vax1, Vax2, Vcan, Vcp, Vdac1, Vdac2, Vdac3, Vdr, Vegfd, Veph1, Vezf1, Vezt, Vgf, Vgll2, Vgll3, Vgll4, Vhl,
Vil1, Vill, Vim, Vipas39, Vipr1, Vipr2, Virma, Vkorc1, Vkorc1l1, Vldlr, Vma12, Vma21, Vma22, Vmac, Vmn1r192, Vmn1r31, Vmn1r4, Vmn1r77, Vmn2r102, Vmp1, Vopp1, Vpreb1a, Vps11, Vps13a, Vps13b,
Vps13c, Vps13d, Vps18, Vps26a, Vps26c, Vps28, Vps29, Vps33b, Vps35l, Vps36, Vps37a, Vps37b, Vps37c, Vps37d, Vps39, Vps45, Vps4a, Vps50, Vps52, Vps54, Vps72, Vps8, Vps9d1, Vrk3, Vrtn,
Vsir, Vstm2a, Vstm2b, Vstm4, Vsx1, Vta1, Vtcn1, Vti1a, Vti1b, Vtn, Vwa2, Vwa3a, Vwa3b, Vwa5a, Vwa5b1, Vwa5b2, Vwa8, Vwc2, Vwf, Wac, Wapl, Wars1, Wasf1, Wasf2, Washc1,
Washc2, Washc4, Washc5, Wasl, Wbp1, Wbp11, Wbp1l, Wbp2nl, Wbp4, Wdfy1, Wdfy3, Wdhd1, Wdr1, Wdr12, Wdr13, Wdr17, Wdr18, Wdr25, Wdr3, Wdr31, Wdr35, Wdr36, Wdr37, Wdr4, Wdr41,
Wdr43, Wdr44, Wdr45b, Wdr46, Wdr47, Wdr5, Wdr53, Wdr54, Wdr59, Wdr62, Wdr64, Wdr70, Wdr72, Wdr73, Wdr75, Wdr76, Wdr86, Wdr89, Wdr90, Wdr91, Wdr93, Wdr95, Wdsub1, Wee1, Wee2,
Wfdc3, Wfs1, Whr1, Whrn, Wif1, Wipf1, Wipf2, Wipf3, Wipi1, Wipi2, Wiz, Wls, Wnk1, Wnk2, Wnk4, Wnt11, Wnt2b, Wnt3, Wnt3a, Wnt5a, Wnt5b, Wnt7a, Wnt7b, Wnt9a, Wnt9b,
Wrap53, Wrap73, Wrn, Wrnip1, Wsb1, Wsb2, Wscd1, Wtip, Wwc1, Wwc2, Wwox, Wwp1, Wwp2, Xbp1, Xiap, Xk, Xkr4, Xkr5, Xkr6, Xkr7, Xkr8, Xlr3b, Xndc1, Xntrpc, Xpc,
Xpnpep1, Xpnpep3, Xpo1, Xpo4, Xpo5, Xpo6, Xpo7, Xpot, Xpr1, Xrcc1, Xrcc2, Xrcc4, Xrcc5, Xrcc6, Xrn1, Xrn2, Xxylt1, Xylt1, Xylt2, Yaf2, Yap1, Yars1, Yars2, Ybx2, Ybx3,
Ydjc, Yeats2, Yeats4, Yes1, Yif1a, Yif1b, Yipf1, Yipf2, Yipf3, Yipf6, Yjefn3, Yju2b, Ykt6, Yme1l1, Yod1, Ypel1, Ypel2, Ypel3, Ypel5, Yrdc, Ythdc1, Ythdf1, Ywhab, Ywhae, Ywhah,
Ywhaq, Ywhaz, Yy1, Zap70, Zar1, Zbed3, Zbed4, Zbed6, Zbtb10, Zbtb11, Zbtb12, Zbtb14, Zbtb16, Zbtb18, Zbtb20, Zbtb21, Zbtb22, Zbtb24, Zbtb25, Zbtb3, Zbtb33, Zbtb34, Zbtb35, Zbtb37, Zbtb38,
Zbtb39, Zbtb4, Zbtb42, Zbtb43, Zbtb44, Zbtb45, Zbtb46, Zbtb47, Zbtb48, Zbtb49, Zbtb5, Zbtb6, Zbtb7a, Zbtb7b, Zbtb7c, Zbtb8os, Zbtb9, Zc2hc1a, Zc2hc1c, Zc3h10, Zc3h11a, Zc3h11d, Zc3h12a, Zc3h12b, Zc3h12c,
Zc3h13, Zc3h14, Zc3h18, Zc3h3, Zc3h4, Zc3h6, Zc3h7a, Zc3h8, Zc3hav1, Zc3hav1l, Zc4h2, Zcchc14, Zcchc2, Zcchc24, Zcchc3, Zcchc4, Zcchc7, Zcchc8, Zcrb1, Zcwpw1, Zdbf2, Zdhhc12, Zdhhc13, Zdhhc16, Zdhhc17,
Zdhhc18, Zdhhc19, Zdhhc2, Zdhhc20, Zdhhc21, Zdhhc23, Zdhhc24, Zdhhc3, Zdhhc4, Zdhhc5, Zdhhc6, Zdhhc7, Zdhhc8, Zdhhc9, Zeb1, Zeb2, Zfand1, Zfand2b, Zfand3, Zfand4, Zfand5, Zfand6, Zfas1, Zfat, Zfc3h1,
Zfhx4, Zfp1, Zfp1003, Zfp1004, Zfp1005, Zfp1008, Zfp101, Zfp105, Zfp106, Zfp11, Zfp110, Zfp12, Zfp120, Zfp13, Zfp141, Zfp143, Zfp148, Zfp157, Zfp180, Zfp182, Zfp184, Zfp185, Zfp202, Zfp207, Zfp212,
Zfp213, Zfp219, Zfp236, Zfp239, Zfp24, Zfp248, Zfp251, Zfp26, Zfp260, Zfp263, Zfp266, Zfp267, Zfp268, Zfp27, Zfp275, Zfp276, Zfp277, Zfp28, Zfp280b, Zfp280d, Zfp281, Zfp282, Zfp292, Zfp3, Zfp300,
Zfp318, Zfp319, Zfp322a, Zfp326, Zfp334, Zfp341, Zfp345, Zfp346, Zfp354a, Zfp354c, Zfp358, Zfp362, Zfp365, Zfp367, Zfp36l1, Zfp36l2, Zfp36l3, Zfp37, Zfp382, Zfp384, Zfp385a, Zfp385b, Zfp385c, Zfp395, Zfp397,
Zfp398, Zfp407, Zfp408, Zfp41, Zfp414, Zfp422, Zfp423, Zfp438, Zfp444, Zfp449, Zfp451, Zfp455, Zfp458, Zfp46, Zfp462, Zfp467, Zfp473, Zfp507, Zfp511, Zfp513, Zfp516, Zfp518a, Zfp518b, Zfp521, Zfp523,
Zfp524, Zfp526, Zfp532, Zfp534, Zfp536, Zfp54, Zfp553, Zfp563, Zfp566, Zfp568, Zfp57, Zfp575, Zfp579, Zfp58, Zfp580, Zfp583, Zfp593, Zfp595, Zfp597, Zfp605, Zfp607b, Zfp608, Zfp609, Zfp61, Zfp617,
Zfp618, Zfp619, Zfp623, Zfp629, Zfp637, Zfp638, Zfp639, Zfp64, Zfp641, Zfp644, Zfp646, Zfp65, Zfp652, Zfp653, Zfp661, Zfp663, Zfp664, Zfp667, Zfp668, Zfp672, Zfp68, Zfp688, Zfp689, Zfp69, Zfp691,
Zfp692, Zfp696, Zfp697, Zfp703, Zfp704, Zfp706, Zfp707, Zfp708, Zfp709, Zfp710, Zfp712, Zfp715, Zfp729a, Zfp738, Zfp74, Zfp740, Zfp746, Zfp758, Zfp760, Zfp763, Zfp768, Zfp771, Zfp777, Zfp784, Zfp786,
Zfp788, Zfp800, Zfp804a, Zfp804b, Zfp809, Zfp810, Zfp811, Zfp819, Zfp82, Zfp827, Zfp846, Zfp865, Zfp866, Zfp867, Zfp871, Zfp879, Zfp882, Zfp9, Zfp91, Zfp933, Zfp935, Zfp936, Zfp94, Zfp940, Zfp942,
Zfp943, Zfp944, Zfp945, Zfp946, Zfp947, Zfp949, Zfp952, Zfp960, Zfp963, Zfp971, Zfp972, Zfp975, Zfp976, Zfp980, Zfp981, Zfp982, Zfp984, Zfp985, Zfp988, Zfp989, Zfp990, Zfp991, Zfp995, Zfp998, Zfpl1,
Zfpm1, Zfpm2, Zfr, Zfx, Zfyve16, Zfyve19, Zfyve26, Zfyve27, Zfyve28, Zfyve9, Zgpat, Zgrf1, Zhx1, Zhx2, Zhx3, Zic1, Zic3, Zic4, Zim1, Zkscan14, Zkscan16, Zkscan17, Zkscan2, Zkscan3, Zkscan4,
Zkscan5, Zkscan6, Zkscan8, Zmat1, Zmat2, Zmat3, Zmat4, Zmiz1, Zmiz2, Zmym1, Zmym3, Zmym4, Zmym5, Zmym6, Zmynd11, Zmynd12, Zmynd15, Zmynd19, Zmynd8, Znfx1, Znhit1, Znhit3, Znhit6, Znrf1, Znrf2,
Zp3, Zpbp2, Zpr1, Zranb1, Zranb2, Zranb3, Zrsr2, Zscan10, Zscan12, Zscan2, Zscan21, Zscan26, Zscan29, Zswim1, Zswim5, Zswim7, Zswim8, Zup1, Zwilch, Zwint, Zxdc, Zyg11a, Zyg11b, Zzef1, Zzz3
